Gene set: Centrosome maturation
Species: Homo sapiens
Database: Harmonizome dataset Reactome Pathways 2014
Link: http://www.reactome.org/PathwayBrowser/#/R-HSA-380287
Set type: pathway

Genes (72):
- ACTR1A (actin related protein 1A)
- AKAP9 (A-kinase anchoring protein 9)
- ALMS1 (ALMS1 centrosome and basal body associated protein)
- CCNB1 (cyclin B1)
- CCP110 (centriolar coiled-coil protein 110)
- CDK1 (cyclin dependent kinase 1)
- CDK11A (cyclin dependent kinase 11A)
- CDK11B (cyclin dependent kinase 11B)
- CDK5RAP2 (CDK5 regulatory subunit associated protein 2)
- CEP131 (centrosomal protein 131)
- CEP135 (centrosomal protein 135)
- CEP152 (centrosomal protein 152)
- CEP164 (centrosomal protein 164)
- CEP192 (centrosomal protein 192)
- CEP250 (centrosomal protein 250)
- CEP290 (centrosomal protein 290)
- CEP41 (centrosomal protein 41)
- CEP43 (centrosomal protein 43)
- CEP57 (centrosomal protein 57)
- CEP63 (centrosomal protein 63)
- CEP70 (centrosomal protein 70)
- CEP72 (centrosomal protein 72)
- CEP76 (centrosomal protein 76)
- CEP78 (centrosomal protein 78)
- CETN2 (centrin 2)
- CKAP5 (cytoskeleton associated protein 5)
- CLASP1 (cytoplasmic linker associated protein 1)
- CNTRL (centriolin)
- CPAP (centrosome assembly and centriole elongation protein)
- CSNK1D (casein kinase 1 delta)
- CSNK1E (casein kinase 1 epsilon)
- DCTN1 (dynactin subunit 1)
- DCTN2 (dynactin subunit 2)
- DCTN3 (dynactin subunit 3)
- DYNC1H1 (dynein cytoplasmic 1 heavy chain 1)
- DYNC1I2 (dynein cytoplasmic 1 intermediate chain 2)
- DYNLL1 (dynein light chain LC8-type 1)
- HAUS2 (HAUS augmin like complex subunit 2)
- HSP90AA1 (heat shock protein 90 alpha family class A member 1)
- MAPRE1 (microtubule associated protein RP/EB family member 1)
- NDE1 (nudE neurodevelopment protein 1)
- NEDD1 (NEDD1 gamma-tubulin ring complex targeting factor)
- NEK2 (NIMA related kinase 2)
- NINL (ninein like)
- NUMA1 (nuclear mitotic apparatus protein 1)
- ODF2 (outer dense fiber of sperm tails 2)
- OFD1 (OFD1 centriole and centriolar satellite protein)
- PAFAH1B1 (platelet activating factor acetylhydrolase 1b regulatory subunit 1)
- PCM1 (pericentriolar material 1)
- PCNT (pericentrin)
- PLK1 (polo like kinase 1)
- PLK4 (polo like kinase 4)
- PPP2R1A (protein phosphatase 2 scaffold subunit Aalpha)
- PRKACA (protein kinase cAMP-activated catalytic subunit alpha)
- PRKAR2B (protein kinase cAMP-dependent type II regulatory subunit beta)
- SDCCAG8 (SHH signaling and ciliogenesis regulator SDCCAG8)
- SFI1 (SFI1 centrin binding protein)
- SSNA1 (SS nuclear autoantigen 1)
- TUBA1A (tubulin alpha 1a)
- TUBA4A (tubulin alpha 4a)
- TUBB (tubulin beta class I)
- TUBB4A (tubulin beta 4A class IVa)
- TUBB4B (tubulin beta 4B class IVb)
- TUBG1 (tubulin gamma 1)
- TUBG2 (tubulin gamma 2)
- TUBGCP2 (tubulin gamma complex component 2)
- TUBGCP3 (tubulin gamma complex component 3)
- TUBGCP4 (tubulin gamma complex component 4)
- TUBGCP5 (tubulin gamma complex component 5)
- TUBGCP6 (tubulin gamma complex component 6)
- YWHAE (tyrosine 3-monooxygenase/tryptophan 5-monooxygenase activation protein epsilon)
- YWHAG (tyrosine 3-monooxygenase/tryptophan 5-monooxygenase activation protein gamma)
